abnormal urine sodium level
Mus musculus (genes given as human orthologs), Harmonizome dataset MPO Gene-Phenotype Associations

any change in the amount of sodium in the urine (Mammalian Phenotype Ontology, MP_0006274)

Link: http://www.informatics.jax.org/searches/Phat.cgi?id=MP:0006274
Set type: phenotype
Association: gene-phenotype associations from phenotyping studies of knockout mice
Measurement: association by various assays depending on phenotype

Genes (41):
- ADAMTS1 (ADAM metallopeptidase with thrombospondin type 1 motif 1)
- ADCY6 (adenylate cyclase 6)
- AGT (angiotensinogen)
- AGTR2 (angiotensin II receptor type 2)
- AKR1B1 (aldo-keto reductase family 1 member B)
- AQP1 (aquaporin 1 (Colton blood group))
- BSND (barttin CLCNK type accessory subunit beta)
- CLDN2 (claudin 2)
- CLDN7 (claudin 7)
- CLTRN (collectrin, amino acid transport regulator)
- CYBB (cytochrome b-245 beta chain)
- DRD2 (dopamine receptor D2)
- DRD3 (dopamine receptor D3)
- GUCA2B (guanylate cyclase activator 2B)
- HSD11B2 (hydroxysteroid 11-beta dehydrogenase 2)
- KCNK5 (potassium two pore domain channel subfamily K member 5)
- LIN7C (lin-7 cell polarity scaffold C)
- MAS1 (MAS1 proto-oncogene, G protein-coupled receptor)
- MPV17 (mitochondrial inner membrane protein MPV17)
- NR3C2 (nuclear receptor subfamily 3 group C member 2)
- PTGER1 (prostaglandin E receptor 1)
- SCNN1G (sodium channel epithelial 1 subunit gamma)
- SCTR (secretin receptor)
- SGK1 (serum/glucocorticoid regulated kinase 1)
- SLC12A1 (solute carrier family 12 member 1)
- SLC12A3 (solute carrier family 12 member 3)
- SLC2A9 (solute carrier family 2 member 9)
- SLC4A11 (solute carrier family 4 member 11)
- SLC4A4 (solute carrier family 4 member 4)
- SLC5A2 (solute carrier family 5 member 2)
- SPP1 (secreted phosphoprotein 1)
- STK39 (serine/threonine kinase 39)
- TFCP2L1 (transcription factor CP2 like 1)
- TGFB1 (transforming growth factor beta 1)
- UMOD (uromodulin)
- UPK2 (uroplakin 2)
- VAV2 (vav guanine nucleotide exchange factor 2)
- VAV3 (vav guanine nucleotide exchange factor 3)
- VDR (vitamin D receptor)
- WNK1 (WNK lysine deficient protein kinase 1)
- WNK4 (WNK lysine deficient protein kinase 4)
